# TR.app

Organism: Caenorhabditis elegans
Source: Alliance of Genome Resources curated wild-type expression

cell, which is the posterior descendent of TR.ap.

Genes expressed here (1):
- tlp-1 (Zinc finger protein tlp-1): (Nematoda Life Stage, in situ reporter) PMID:11880358

Identifier: WBbt:0007015
Parent terms: is a post-embryonic cell
